Organism: Mus musculus
Source: Gene Ontology annotations
Aspect: biological process
Evidence codes: IBA biological aspect of ancestor; IEA electronic annotation; IGI genetic interaction; IMP mutant phenotype; ISO sequence orthology; ISS sequence or structural similarity

Genes annotated directly (26):
- Afg3l2 (AFG3-like AAA ATPase 2): acts upstream of or within, IMP PMID:2917690
- B4galnt1 (beta-1,4-N-acetyl-galactosaminyl transferase 1): acts upstream of or within, IGI with Naglu PMID:22867887
- Bdnf (brain derived neurotrophic factor): acts upstream of or within, IMP PMID:7605630 | involved in, IBA
- Ctsl (cathepsin L): involved in, ISS
- Dag1 (dystroglycan 1): involved in, IBA; IEA
- Dicer1 (dicer 1, ribonuclease type III): involved in, IMP PMID:20463238
- Ilk (integrin linked kinase): acts upstream of or within, IMP (results in development of sciatic nerve) PMID:19349584
- Kcnq2 (potassium voltage-gated channel, subfamily Q, member 2): acts upstream of or within, IGI with Scn2a PMID:16464983; IMP PMID:18483067; IGI with Scn1a PMID:21156207; IGI with Scn2a PMID:21156207
- Kcnq3 (potassium voltage-gated channel, subfamily Q, member 3): acts upstream of or within, IMP PMID:18483067
- Large1 (LARGE xylosyl- and glucuronyltransferase 1): acts upstream of or within, IMP PMID:19346129
- Mnx1 (motor neuron and pancreas homeobox 1): acts upstream of or within, IMP (results in development of phrenic nerve) PMID:11395002
- Naglu (alpha-N-acetylglucosaminidase (Sanfilippo disease IIIB)): acts upstream of or within, IGI with B4galnt1 PMID:22867887
- Ngf: involved in, IBA
- Ngfr: acts upstream of or within, IMP (results in development of limb skin) PMID:1317267
- Npr2 (natriuretic peptide receptor 2): involved in, IMP PMID:32901096
- Nrp2 (neuropilin 2): involved in, IMP PMID:22790009
- Nrtn (neurturin): acts upstream of or within, IMP PMID:10069332
- Ntf3 (neurotrophin 3): acts upstream of or within, IMP PMID:7605630 | involved in, IBA
- Ntf5 (neurotrophin 5): involved in, IBA
- Ntrk1 (neurotrophic tyrosine kinase, receptor, type 1): involved in, IEA
- Scn1a (sodium channel, voltage-gated, type I, alpha): acts upstream of or within, IGI with Scn8a PMID:21156207; IGI with Kcnq2 PMID:21156207; IGI with Scn2a PMID:21156207; IMP PMID:21156207
- Scn2a (sodium channel, voltage-gated, type II, alpha): acts upstream of or within, IGI with Kcnq2 PMID:16464983; IGI with Scn1a PMID:21156207; IMP PMID:21156207
- Scn8a (sodium channel, voltage-gated, type VIII, alpha): acts upstream of or within, IGI with Scn1a PMID:21156207; IMP PMID:21156207 | involved in, IEA
- Sema3a (sema domain, immunoglobulin domain (Ig), short basic domain, secreted, (semaphorin) 3A): involved in, IMP PMID:22790009
- Sema3f (sema domain, immunoglobulin domain (Ig), short basic domain, secreted, (semaphorin) 3F): involved in, IMP PMID:22790009
- Slc25a46 (solute carrier family 25, member 46): acts upstream of or within, ISO PMID:28376083

Further genes annotated to more specific terms (79):
- Nrp1 (neuropilin 1)
- Nav2 (neuron navigator 2)
- Hes1 (hes family bHLH transcription factor 1)
- Itga4 (integrin alpha 4)
- Edn1 (endothelin 1)
- Tfap2a (transcription factor AP-2, alpha)
- Slc38a8 (solute carrier family 38, member 8)
- Sall1 (spalt like transcription factor 1)
- Gli3 (GLI-Kruppel family member GLI3)
- Pou4f1 (POU domain, class 4, transcription factor 1)
- Plxna1 (plexin A1)
- Adarb1 (adenosine deaminase, RNA-specific, B1)
- Gabra5 (gamma-aminobutyric acid type A receptor subunit alpha 5)
- Ackr3 (atypical chemokine receptor 3)
- Six1 (sine oculis-related homeobox 1)
- Atoh7 (atonal bHLH transcription factor 7)
- Hoxa1 (homeobox A1)
- Tbx1 (T-box 1)
- Prkcg (protein kinase C, gamma)
- Hoxa3 (homeobox A3)
- Chrnb2 (cholinergic receptor nicotinic beta 2 subunit)
- Drgx (dorsal root ganglia homeobox)
- Tmem126a (transmembrane protein 126A)
- Epha4 (Eph receptor A4)
- Sulf1 (sulfatase 1)
- Phox2a (paired-like homeobox 2a)
- Serpine2 (serine (or cysteine) peptidase inhibitor, clade E, member 2)
- Lrig1 (leucine-rich repeats and immunoglobulin-like domains 1)
- Erbb3 (erb-b2 receptor tyrosine kinase 3)
- Tifab (TRAF-interacting protein with forkhead-associated domain, family member B)
- Hes3 (hes family bHLH transcription factor 3)
- Tcirg1 (T cell, immune regulator 1, ATPase, H+ transporting, lysosomal V0 protein A3)
- Mafb (MAF bZIP transcription factor B)
- Lrig2 (leucine-rich repeats and immunoglobulin-like domains 2)
- Pou4f3 (POU domain, class 4, transcription factor 3)
- Phox2b (paired-like homeobox 2b)
- Ret (ret proto-oncogene)
- Lpar1 (lysophosphatidic acid receptor 1)
- Ctnnb1 (catenin beta 1)
- Pax2 (paired box 2)
- Ndp (Norrie disease (pseudoglioma) (human))
- Fgfr3 (fibroblast growth factor receptor 3)
- Cngb1 (cyclic nucleotide gated channel beta 1)
- Dmd (dystrophin, muscular dystrophy)
- Kcnc1 (potassium voltage gated channel, Shaw-related subfamily, member 1)
- Ark2c (arkadia (RNF111) C-terminal like ring finger ubiquitin ligase 2C)
- Ece1 (endothelin converting enzyme 1)
- Egr2 (early growth response 2)
- Plxna3 (plexin A3)
- Slc1a3 (solute carrier family 1 (glial high affinity glutamate transporter), member 3)
- Col25a1 (collagen, type XXV, alpha 1)
- Ednra (endothelin receptor type A)
- Rpl24 (ribosomal protein L24)
- Vcam1 (vascular cell adhesion molecule 1)
- Plxna4 (plexin A4)
- Lrit3 (leucine-rich repeat, immunoglobulin-like and transmembrane domains 3)
- Ephb2 (Eph receptor B2)
- Slitrk6 (SLIT and NTRK-like family, member 6)
- Hoxb1 (homeobox B1)
- Slc24a4 (solute carrier family 24 (sodium/potassium/calcium exchanger), member 4)
- Hoxb2 (homeobox B2)
- Sulf2 (sulfatase 2)
- Fbxo45 (F-box protein 45)
- Unc13a (unc-13 homolog A)
- Atp8b1 (ATPase, class I, type 8B, member 1)
- Gabrb2 (gamma-aminobutyric acid type A receptor subunit beta 2)
- Isl1 (ISL1 transcription factor, LIM/homeodomain)
- Unc13b (unc-13 homolog B)
- Ephb1 (Eph receptor B1)
- Ext1 (exostosin glycosyltransferase 1)
- Chd7 (chromodomain helicase DNA binding protein 7)
- Nptx1 (neuronal pentraxin 1)
- Kcna2 (potassium voltage-gated channel, shaker-related subfamily, member 2)
- Hoxd3 (homeobox D3)
- Cited2 (Cbp/p300-interacting transactivator, with Glu/Asp-rich carboxy-terminal domain, 2)
- Six4 (sine oculis-related homeobox 4)
- Neurog1 (neurogenin 1)
- Gabrb3 (GABRB3, gamma-aminobutyric acid type A receptor subunit beta 3)
- Hoxb3 (homeobox B3)

GO term: nerve development
The process whose specific outcome is the progression of a nerve over time, from its formation to the mature structure.
Identifier: GO:0021675
Parent terms: is a animal gross anatomical part developmental process; part of nervous system development
Child terms with annotated genes: cranial nerve development (61); nerve maturation (4); innervation (34)
